Organism: Homo sapiens
Source: TFLink, small- and large-scale evidence (part 3 of 4)

Targets, continued:
E2F4, SCAMP3, ZNF711, MFF, NARS1, KCTD6, TMIGD2, URM1, ZBTB10, FERRY3, ZMYND15, DDX54, TNPO2, SUCLG2, BCL11A, GCGR, ADPRS, SCG3, ZNF570, CIB1, TMEM9, BUB1, HRAS, RPL7L1, KIAA0319L,
OR4K17, FKBP9, DLGAP2, SLC35E3, NUAK2, ZC3H8, FUNDC1, FBXO30, LARS1, APEX2, CDK5R1, LIN52, GPR68, PAGR1, JOSD2, SREBF1, SH2D3A, TBX21, GALNT12, MAP4K4, CFAP58, DNAAF6, GPAA1, ALPL, FNBP4,
NCAPH2, RFFL, ABHD17A, DYNC1H1, ZNF836, RPRD1B, BBS1, USP19, TNFRSF10B, HSPG2, IVD, HOXC11, CCNB2, ZNF865, KASH5, NUDT12, RPS6, COA8, ZDHHC14, VPS13A, NUMB, JKAMP, MT1G, IL17RD, P4HTM,
FAU, THAP3, EXD3, MAP3K6, MELK, NDUFAF4, RNF40, FLYWCH1, CCDC171, MAPK6, UCK2, C22orf23, NUDT16L1, RAB32, LRP10, METTL18, CCDC122, ACER3, CBR3, NOL9, TMEM65, TAPBP, TM4SF19, ZNF134, OPA1,
SHISA2, SNX3, B3GALT6, CCDC71, C6orf47, RPP40, TMEM45A, AQP11, SLC39A3, IRX3, STX6, SLC10A4, PXDC1, METTL17, PIGL, SYNGR2, ARHGAP18, TAF5L, ENTREP1, SLC49A4, PIGZ, OSBP, ZNF536, FAR1, TRIM67,
NOLC1, ZNF71, TUBA3C, PEX16, WRNIP1, CILP, PHF5A, MIER2, LRP2BP, SREK1IP1, MCAT, B4GALNT3, GRK4, CLGN, AIG1, AKAP1, MSL3, NARF, B4GALT4, SLC16A10, EIF3B, ZNF559, NDUFA12, PLAGL2, ZNF581,
ZBTB7B, C11orf68, WDR37, COPS7B, HSPB2-C11orf52, BACE2, DNAJC30, CARMIL1, ADCY7, SCARA5, LARP1B, NLRC5, RRP8, PSME3IP1, IKBKG, PTGER3, CASP9, RTN1, REEP6, TRIT1, RAB8A, PSMD9, ABTB2, GLB1L3, TOMM34,
PATL2, MRPL47, DSG2, NOL7, MRPL42, DYNC1LI2, CTH, ZCCHC12, WDR45B, ARFGAP1, PCBP4, BBS5, NFATC1, ATXN2, DAZAP1, COA7, LRP5, CCAR2, MRPS35, DECR2, SKIC3, ZNF511, RPS6KA1, SWSAP1, SH2D7,
TMEM164, EIF4G3, ZFPM2, FBXO3, TOMM20, NUP58, RCAN1, PCDH15, UBIAD1, GALNT4, HAND1, H3-3A, DENND4A, MB21D2, NEK5, PPP1R3C, TACC2, GMDS, NUFIP2, KMT2C, FAM241B, TOE1, ATP5MF-PTCD1, SLC22A31, PREP,
QTGAL, FLT3, IPO7, MCOLN3, MAEL, BLMH, DNAI3, INPPL1, TBX3, AARS1, FIP1L1, EFCC1, DUSP22, RIBC1, RAN, KIN, REV1, NAA50, RBM38, HTR5A, ELP2, NRG4, PIN1, IGFBP3, NUDT15,
RHBDL2, ZNF665, ZSWIM8, CAV1, VPS13C, ATRIP, NIPSNAP2, LAPTM4B, MIR1915HG, MRPS6, FHAD1, SPOCK2, IL10RB, RETSAT, ABCF1, C2orf81, BAG5, CCDC169, DCUN1D2, PARL, PPT1, IRF6, PSMD12, PILRA, TONSL,
RAPH1, PRMT5, NR2C2, HCN3, MAPKBP1, TANGO2, TTC6, NEURL4, STOX2, LATS2, ZCCHC9, UBA6, TFAP2A, GNS, ZNF534, MAP4K1, SNAP29, COBL, NPAT, TMEM242, FKTN, ZNF362, LIPA, SNRNP70, KRT17,
SLC25A36, AXIN2, FBXW9, NDUFB9, PANX2, CNPY3, ZNF572, ADD2, VAMP1, CATSPERQ, SLC44A1, DRAM2, PCTP, LTK, BAIAP2, MARVELD3, MACO1, BRD8, RTKN2, ITSN2, IRS1, SRD5A1, ZNF219, SENP7, CXorf38,
ZNF417, N4BP3, CPAP, KIAA1549, GRK1, GTSF1, GIN1, GSTA4, DOK6, FRS3, ALKBH5, UAP1, DUSP10, PRIMPOL, HLTF, PREPL, SMIM22, SF3A1, AKAP11, FAM120AOS, FAM89B, OBSL1, ZCCHC24, MYL12B, PLD2,
PPIL1, SMG6, IRGQ, BFAR, PPA1, NOB1, RSPRY1, TBC1D15, KHNYN, SLCO5A1, FAM219A, MTHFD1L, ZNF555, FAM185A, TXNRD3, CHD1, ETFA, ALX4, P3H1, WBP11, VPS8, ARL2, PIDD1, STARD7, BMPR2,
ENAM, METTL15, SYTL2, HERC1, CLXN, LRRC71, LHFPL1, TMEM97, GMPR2, HEXIM2, ZNF318, NEO1, STT3B, SMUG1, TMEM109, MKRN2, CLDN15, ABHD10, SOX21, ATP11B, RPL14, STX11, UMAD1, GPNMB, BRPF1,
AKR1C3, SDSL, ERGIC2, C2CD4C, B3GNT2, NPHP3, PFKFB2, SMIM10L2B, DDOST, MC1R, TXNL4A, ACIN1, CMTM7, DHRS4L2, COCH, MBIP, DRD1, ADCK1, PJA2, LYAR, PRMT3, NUP54, ZNF790, KCNF1, DISP3,
ALKBH6, SPIRE1, IRX2-DT, DYNLL2, KCTD20, TIMM17B, CRACD, GPX7, MAP3K4, INPP5A, HRH2, PDIA4, NDUFB10, SPAG7, MED29, PHC3, ZNF764, TAGLN, SMG9, SORL1, CACNG1, NFRKB, NFYC, SMS, PPP1R12C,
ZNF75A, TIMM10, FGF22, FBXL7, ZNF212, PLEKHA1, ZNF473, SCRN3, BTBD1, ANKRD40, FIS1, C5orf15, ZNF428, PSMG1, PDCD10, CDKN1C, GSPT1, PAX5, NAA80, PAX9, PSME1, PLPP3, EPB41L2, CDK2AP2, LMBRD1,
ICAM4, UBE2F-SCLY, MEF2A, DAAM1, IGSF3, TMEM106B, DCP1B, OGDH, BPHL, IFNGR1, CDC20, GINS4, PNMA8A, TSN, CCDC88A, ANKRD33B, PCYOX1L, IGF2BP2, EFCAB11, CCDC14, RHOD, REEP5, DOK7, CKMT2, TLE6,
MITF, ZNF616, NDUFA7, CLCN5, MED13, CSGALNACT2, PFDN5, ITGB1BP1, ZNF354C, FBXW5, BLVRA, SLC38A10, WDR3, TMEM38A, CWC22, L2HGDH, IRF3, MARS2, SLC30A8, RTN4RL2, SCML2, RUFY2, UPK3A, RPL27, CXCL16,
DCAF16, SIPA1L3, CDNF, SMARCB1, FGD4, GLA, MAP3K13, ARPIN, HOGA1, ARL2BP, EXOC3, TGS1, SLC25A48, FANCL, ECT2, FLAD1, USO1, POLR2L, CIAPIN1, ZNF404, COA6, PRPF38A, EIF3A, CEP95, PHF1,
MRPL12, PEA15, PITPNM3, SKA2, WDR7, TRMT61A, MFN2, CHMP2B, PTP4A3, DYSF, CTNNAL1, POLE4, PEX11A, CRABP2, GRK6, EXOSC5, KCNK3, ZFP36L1, TJP2, SLC19A2, SRRM3, JAM3, ZNF830, PRPF39, NIPSNAP3B,
RASGRP2, SBDS, SCPEP1, RIN1, ZNF254, COX7C, ZNF718, TRMT1, DHODH, MTMR4, ZBTB35, FRMD8, ZHX3, BACH1, BHLHA9, SURF1, CWF19L2, ADGRE3, PIP5K1B, ORC6, UBR4, CTNNBL1, B4GALNT1, LACTB2, HEXIM1,
FN3K, SERP1, ZDBF2, TMEM41A, ABCF2, NAIF1, ANXA2R, SLC12A8, RPL27A, DNAH3, SH3GL1, NCOA5, SCEL, DLST, HACD1, ARFGAP2, CSNK1G1, SPRR2A, IQCN, HCCS, NTMT1, XTBD1, CEP68, CDKAL1, DDX39B,
WDR93, GRM8, SKP1, GPR146, KIAA1143, MRPL9, MEGF9, NOL4, BBS7, LRRC8D, CMTR2, UNC13D, POLK, STIM2, HSPBAP1, P2RY2, CNGA1, NIPAL2, ARHGEF19, FRMPD4, TMEM248, CCDC174, RNF168, DSCR8, ZNF681,
WASF3, DDX21, IQGAP2, WRAP53, NCS1, CETN1, HS3ST5, INA, VANGL1, ANKHD1, PPME1, DHX16, SLC22A3, CILK1, ZBTB18, INAFM1, ARRB1, TBC1D30, KIF5B, ARMCX6, NOC3L, FBXO45, LRCH4, ITSN1, SESN1,
GJB2, CPNE4, GALE, GUF1, GSTM2, TPX2, CYP1A1, MARCHF4, ZDHHC20, LAMC3, ATRN, RASSF7, CNTNAP2, MADCAM1, GNG7, ZNF416, TMF1, PARP1, ING1, RTN4RL1, HERPUD1, UMPS, CRACR2B, GABRE, TOR1B,
MT2A, LRRC24, CHAF1A, CYP26A1, RSAD1, CTDSPL2, KRABD2, GARRE1, VEGFA, CENPL, ANKRD35, SNRNP200, LDLRAD4, MANF, MDM4, MDC1, IQUB, CLIP2, PPDPF, RAB13, LDHD, TRMO, MRPS17, ZNF32, CCDC57,
LEPROT, HRH1, FGF7, PPFIA3, IPO13, ZNF677, FBL, CAND2, SNN, DPH2, LCA5L, MED6, C11orf21, RRM2, RNF215, SCN4A, GCLM, ZMAT5, NMNAT1, TMA16, OMA1, MECOM, ESS2, FZD8, TAL1,
BARX1, CCDC150, SNX7, CRAT, ZNF484, VPS35, ATG2B, SDHAF2, RNF113A, ZNF19, ZNRF3, SCYL2, C3orf52, SATL1, ALG10, SPSB2, CNTNAP1, METTL14, BCDIN3D, DSG3, LCA5, YWHAH, INSRR, MRPS30, RIC8B,
RNF151, FAM216A, SMC2, PRKX, ST3GAL1, CCDC102B, EEF1E1, ZC3HAV1L, TPGS1, MT1X, ZNF736, NUBP2, ENTPD7, ZNF843, MSANTD3, ATG7, CPA4, GCH1, VWA8, TGOLN2, CNOT10, STXBP2, ULK2, EEPD1, PEAK1,
GOLGA5, DOLK, BAK1, CISD2, GJB5, ZBTB32, TOP3A, C11orf71, ATP8B2, TCF20, HDHD3, PPIL4, KIF22, PRKCE, ROR2, FKBP5, DHRS13, ZBTB24, METTL22, SPOUT1, MED13L, LHFPL5, STK26, IDH3A, KIF2A,
ZNF707, PFDN1, POLG, DYNC1I1, SNAI3, PPIL6, OTUD1, NRDC, TNKS2, ITCH, SH3GLB2, CARD14, PHETA2, ATG13, HOMER1, HMOX2, EPB41, TRMT1L, FKBP1A, NAGPA, FAT4, DLX4, RHOG, TENM4, NIPAL3,
PLEKHF1, PMEL, PITPNA, ATOSB, PHF13, ENOSF1, MROH1, ATF7IP2, PRPF4, NT5M, BUB1B, TIGD3, ARHGEF7, TBX2, NR4A2, EEF1E1-BLOC1S5, UNC119, RPL32, RBM15, FAM161A, SAP30L, DACH2, EXPH5, MAP7D2, P4HA3,
MTG1, AP1M2, RPA2, NKAPD1, SECISBP2L, FOXO3, NUP188, KDM2A, ELOVL2, HOATZ, PLLP, ZSWIM9, LY75, ZIC2, LGI3, DCAF5, FEN1, ALDH18A1, NOPCHAP1, VASH1, VAC14, ARNT, PHKA2, ARPC1A, FAM86C1P,
ERGIC3, ANO8, GBE1, ZNF709, ZNF594, GET3, TOMM20L, PHKA1, LGALS2, NPY2R, DCAF1, ADGRB3, ARRDC3, CYB561, FXYD5, AIFM1, ERI2, EIF4EBP1, FZR1, AK5, CA13, MINDY4, COPG1, SGPP1, STAM2,
MAP3K2, FSD1, PIGS, ATF7, RAB21, ABHD12B, SEC23IP, HUWE1, CSNK1G3, CNOT3, PLCB3, ZNF423, SHH, GMIP, MMP16, C1orf53, SLC10A3, PPP1R11, LRRC14B, ALMS1, SYCE2, ZSCAN1, GPM6B, EEF1AKMT1, CHRM1,
ZUP1, RAB11FIP1, NRIP3, AKAP17A, ATG10, CSNK2A1, SDCBP, FCF1, ZSCAN12, WDCP, PRR5, KIF27, CPA5, WDR54, PLEKHG1, TDRD15, HOXC10, ZNF300, EDN2, ART5, RTEL1, H2BC5, PATZ1, KRR1, THAP1,
BSDC1, RFC3, NKRF, CAMP, CCDC127, RSRC1, ZMYM2, POU3F1, DZIP3, SENP3-EIF4A1, MELTF, LHX4, IPO4, METTL21A, NUMBL, HAT1, CXCR4, KRT19, ECE2, CWC15, CLOCK, ZNF528, MAD2L2, SPRED3, CBX2,
MAPK9, FYRD1, SNX30, CS, DGUOK, ARCN1, RNASET2, NCBP1, COX6C, LSM14B, PTPRN2, PLCG1, CNNM2, ILRUN, NFATC4, GJA3, TATDN3, TMEM74, DCAF15, SH3BP5, PURG, CTPS1, ARK2N, SACK1G, IL17RB,
STX4, SMARCA4, TOX2, KARS1, WDR25, MIF, PSMC3, GNAI2, TMEM87A, FEM1C, ZNF394, CEP85, VDAC1, SLC35A5, GATAD2A, CD248, SIRT5, FMC1, GARIN5A, CHST2, TSSK6, SMIM29, ATF2, H2BC3, TRAIP,
MZF1, FAM47E, YIF1A, DECR1, TMEM218, SERINC1, RPS20, INTS11, WDR20, TMEM253, KIAA1958, IGDCC3, SGSM1, LDAH, CHAMP1, MDM2, IGLV9-49, E2F5, PIP4K2B, ABCC1, DFFB, PHF21B, ZNF316, FLVCR2, RAB11FIP4,
SLC33A1, COL25A1, TRIO, ASPM, NAGK, ZKSCAN5, ZNF563, SMIM12, PON2, UGT1A6, ATP5MC1, LAMB2, MAP3K21, GCSAM, FGD5, EN1, MAP2K1, PRCC, CBX5, LRRC1, CNPY4, ZSCAN5A, ZNF333, SFT2D1, ACTA1,
TRAJ7, DCUN1D3, SMIM15, ZNF699, SNX2, PARM1, ZNRD2, RHOC, YLPM1, POM121L2, URB2, ZIM2, CRY1, TASOR, EXTL2, INO80E, ATP6V0A2, NAA35, ANKRD26, TARS3, POU6F2, DYRK4, RXFP2, SARS1, MEGF10,
PEX6, EPHA5, HERC3, C18orf32, NOL8, LIN54, CAPN14, WDR82, MFSD2A, AMBP, PKP4, APC2, CUL9, NBPF3, TYW3, RGS5, NSG2, ZBTB7A, GPATCH8, POGZ, NAB2, NPIPB2, TMEM60, CYREN, PASK,
KLHL9, UTP6, GPR137C, RFWD3, ATP5F1B, ERC2, FUCA1, SLC9A2, USP36, ZFP82, ADGRL3, DSTN, FAM187A, FOSL2, COPRS, KCNJ12, BORCS7-ASMT, SSX2IP, SLC17A5, CRYL1, REST, PLPPR3, GPR143, HMGN5, UBB,
RASSF10, METTL26, GSDMC, BLNK, FANCB, HDX, DPY19L1, IDNK, CHST10, CITED1, GCDH, HOXC12, RFT1, CLDN23, SLC5A6, DERL3, MED23, CPOX, TARDBP, DLG1, PARP11, SH3KBP1, NOMO1, MTARC2, KMT2A,
NHS, DUS3L, EHBP1L1, TMEM231, ACTA2, SEPTIN7, IFT140, ZNF438, PTGS2, PKN3, RACGAP1, KCNH3, RNF44, VIRMA, NAA25, SEC11C, DHDDS, COL4A4, IKZF2, TICAM2, FTH1, ACTR1A, KAT7, DLG3, TACR1,
CALCOCO1, ADAM12, TMEM131, CHGB, EIF4B, VEGFC, ATP6V1A, MANEA, RAB9B, SCG2, PCDHGB5, QSOX2, PTCD1, FNDC8, SNX5, FAM86B1, PLEKHO2, CDC42EP5, STRIP1, SLC25A37, CPED1, PAN3, NSUN7, RAPGEF2, FXYD1,
MPLKIP, NIT2, TRNT1, ATF6, KBTBD12, KRTAP10-5, MCM3, CREBZF, AP3M1, MCOLN2, HAPLN1, SMIM10L1, IFT57, ZFP1, GET1, CEACAM5, ZDHHC5, NR2C1, GPC5, ONECUT2, SLC27A6, SLC35D1, ZSCAN21, STRBP, ALDH2,
PHB1, CCDC110, TTC1, MORN5, ZNF442, RAB1B, SKAP2, WDR87, BIRC6, SEC14L2, E2F6, CDK20, ZNF792, ACER1, DIO3, DVL2, GDPD1, EBPL, GDF6, LYPD5, SYNCRIP, BET1, GZMM, ARL14EP, LIMD1,
ANKRD18A, RNF103, DIPK2A, RAB2A, CYTH2, WAS, FOXC2, SNRPD3, DCP1A, KRTAP4-6, RASA1, NDUFAF5, VIPAS39, CITED4, TBC1D8B, TNS4, CCDC13, NOMO2, PAQR7, ZNF367, MC4R, DIDO1, HINFP, CADPS2, MAPK8IP1,
TMCO4, DRC10, NEURL1, ATG3, KIF20B, TRMT10C, SLC16A7, IMPA2, STX16-NPEPL1, SYNE4, SHOX2, CLSTN1, TIGIT, CIZ1, DCUN1D4, IL21R, GPX4, TAF12, MAGEB2, ZFP91-CNTF, PSAPL1, PLEKHA8, ZBED8L, CD99L2, DDX19B,
CTSC, C8orf33, RBMS2, ZGRF1, ZNF805, NRGN, ZDHHC6, MED24, LAMA3, KTI12, MARK2, PRR35, EME2, ABL2, SYPL2, NME2, LHPP, RBM45, SPHK2, RBPJL, ADI1, FAM110A, ANKIB1, VPS54, RMND1,
NAA40, HMSD, SLC45A3, AMPD3, SLC52A2, CD2AP, RPS2, GPX3, ADAMTSL4, PPP1R3B, F2R, MTCL1, TTLL6, OAZ3, NES, TMEM9B, ZFTRAF1, BID, SLC16A5, SYNGAP1, FBXO47, ANKRD23, TSR2, AK6, GARS1,
PKDCC, DHX15, KISS1R, WNT10B, NTAQ1, MROH9, COPS6, SNRNP25, MORF4L1, MAGEA12, PLA2G4C, SPPL3, UBAC2, CCDC61, HNRNPH2, CDC5L, ACTMAP, HSPH1, ATRNL1, C8orf44, ACTL6B, ALDOA, YES1, KLC1, STX2,
NDUFB5, RABL2B, ORAI1, OXTR, ZNF132, RAB40C, MSH6, ATXN3, KIF7, POGK, MDS2, STX5, CAMLG, LRRC14, KPNA3, IVL, PIF1, MAN1C1, INAFM2, FGD1, GIPC1, CARD10, SAMD5, IFT70B, ZRANB3,
CBLN1, NAA15, LUC7L3, FAM193A, BIRC2, HS2ST1, CLIP1, ODAD4, PLIN5, CACNA1G, DMTN, ATP5MK, TRPT1, CENPBD1P, SNTG2, FLT4, FASTKD3, UBTD2, BAP1, PLA2G7, CNPY2, SDCCAG8, MAPK15, C14orf93, CDK12,
DDN, ICMT, H1-4, NCOA6, DLX1, CACNG2, STX7, F2, DENND2C, SLC25A4, GPR155, EPHB4, TMEM114, GDNF, MTCH2, CAMK2N2, FANCI, TARBP2, SYT8, TACO1, MYO19, PTS, WIPF3, BBS12, ADORA2A,
CYB561A3, HAUS2, GNL2, COMMD7, GOLM2, ZNF277, RABGAP1L, YWHAB, PGM2, PCDHGB7, HOXD10, ZNF395, MROH2B, C16orf95, ZBTB48, KIAA2013, TRIOBP, GPR35, TNNC2, PANK1, SMYD3, VASH2, SLC22A4, KCNK12, ASDURF,
NOAZFP, COG1, EFHC1, CHPF, SLC25A12, LMAN2, CANT1, SRF, SMYD2, ASCL1, PEX10, NOM1, S100A6, COL4A1, ANKRD28, EPS15L1, ANGPTL8, SPAG9, NDUFAF6, TCTN3, CENATAC, CHRNB2, SLC2A10, AP3D1, CDC20B,
SHANK1, PLSCR2, SPRED2, MAP2K3, UBA2, KPNA1, CEP43, C2CD2, TPD52L2, LCLAT1, C1orf198, CHCHD2, CSK, ZNF543, MAP4K5, TSNAX-DISC1, TMEM214, RPS4X, BMAL2, ASF1B, RASGRF2, MFSD8, TAX1BP3, ACVR1, B4GALT7,
HEY1, DYNLT2B, CYB5R5, SAP25, UBXN7, HIBADH, INSM2, ENDOV, FAM76A, TXLNB, NDST2, SAP130, TFCP2L1, ADGRG3, MED15, TNFRSF10A, PHTF1, UTP20, LRFN5, RNMT, SYT5, GGN, NDUFS3, KIF21A, ME2,
CYSRT1, UBA1, CDCP1, BNC1, LMBR1L, INCA1, ARRDC4, HSPB2, GNMT, MYO6, NTHL1, CENPP, PABPC4, JUN, ZBTB40, DGLUCY, VCP, SCAF4, ART3, FANCA, TTC9B, CAPNS1, NAA38, ZNF454, SNAP23,
IFRD2, TMEM132B, CYB561D1, ACAA1, HMX3, C6orf52, KATNIP, RAI14, GPR148, NAV3, SIX5, PORCN, CYB5R4, TEX2, DNAJA1, VASN, C11orf98, ZNF2, DNLZ, NECTIN1, PDIA5, LRCH1, FAT2, CHMP1B, NENF,
ST6GALNAC4, NYAP1, USP9X, IGLV3-12, TTC28, THBS3, DHX38, TENT2, WDR90, PCBP3, ADSL, CTNNBIP1, G0S2, BHLHE40, TMED7, OTUD4, SLCO4A1, NT5C3A, SLC36A4, EPHX1, GON4L, COPB2, CSAD, PSAP, KPNA2,
CGRRF1, CALR, C10orf53, C11orf97, KDELR3, SLC48A1, IL12A, CREB3L1, PTOV1, NRN1, TCP11L1, ALOX12, MEGF6, CDK11A, CLHC1, GTF2F2, MSH2, DDX60, MYORG, KCTD16, RGS10, H1-1, BOC, OFD1, BRSK1,
SLC35E4, ARFGEF2, SLC39A11, CARMIL3, CCT7, GLCE, INTS15, C1QL1, STAP2, CEP126, KCNJ11, AUNIP, CDON, TMEM275, DHX30, SYNGR4, STARD5, NUP107, MYL3, RBM4, RAB8B, GEN1, AFG2A, SEC22A, ABHD18,
SLC27A5, TEN1, CEP170B, MEAF6, PSMD7, NRG2, GJC3, RXFP3, CHML, RAP1GDS1, LMOD1, GTF2E2, TRNAU1AP, FTCD, HCFC2, GNA14, GLTP, MKLN1, TFB1M, PGM2L1, PPP2R5C, OGFOD2, SECTM1, SLC25A33, KCTD2,
RNH1, DNAJC19, TCIRG1, ZP3, C5orf52, ANKRD9, RCSD1, VSIR, MTFR2, FAM76B, KRI1, ARNT2, CCDC3, FOSL1, UBL7, UGCG, TMEM44, NET1, DCAF17, NAP1L4, FNBP1, SNAPC3, SLC35B4, H2AC11, TNFRSF21,
ERBB4, MMP24OS, ADAM9, SLC6A14, SERTAD2, PLK3, MGRN1, SLC50A1, DIRAS3, NMRK1, YBEY, UGGT2, SPSB3, MTMR12, BEND6, ZKSCAN4, GGA1, RNPC3, SLC25A10, ZNF727, ARID3A, MAP3K1, MANSC1, LVRN, PLCXD2,
TRMT112, ANKHD1-EIF4EBP3, ELL2, RIN2, MYMX, COMMD10, NOP10, H6PD, KIAA0825, NUP88, TRIM66, WNT10A, USP14, SH2D3C, NOS1AP, MORN4, ODAD1, EARS2, NAT10, RRP9, CDC26, SYVN1, NAP1L5, PNN, SPACA6,
FOXK1, DLGAP5, WDR55, TPPP, MAGEH1, RRP36, NRBF2, TMEM267, TMT1B, CSRNP2, ACY1, CDC73, SUN5, ACBD7, CMC4, KCNJ5, ABTB3, THOC7, MTAP, TRPM3, ATG2A, YIPF3, ALKBH2, NRK, RAP2A,
PRRT1B, ADAMTS19, STK4, ZFYVE28, ITFG2, CDH22, CCHCR1, BMF, TMEM88, CCDC68, HSPA1B, ARPC4, HMGN4, DUS1L, MED18, ZNF260, APLNR, CARNMT1, RBM26, PIERCE2, ASAP1, RPL18, FNDC4, MTFMT, CUTA,
FMN1, VWA1, NLGN1, CELSR1, BLOC1S5, CENPC, ZC3H15, ZNF646, MEIS1, PKNOX1, CCSER1, ACTR10, ZBTB46, GANC, IPO11, LPCAT1, CCDC40, CDC25A, CCNL2, ABLIM2, NAAA, PARD6G, UTP23, ADGRF2P, PGP,
ZFP30, DOP1A, PDGFD, ARV1, PKP2, MTERF1, MCOLN1, RPRML, RAD18, SERPINA3, CHMP1A, MCUR1, STXBP1, RAB5A, GSTM4, PSMB1, ATOX1, EPS8, PDCD6, ZNF275, TBC1D10A, FOXN4, LIM2, MAGOHB, GLRA2,
CKAP2L, EMSY, RBMX2, GLCCI1, CR2, SMIM8, L3MBTL4, ZBTB7C, BHMT2, ZCCHC7, SPESP1, PIWIL4, ZNF880, RASD1, S100A1, ELOVL5, HGH1, TCF25, GPSM1, SLC22A17, EIF2S2, ZCWPW1, CACNA2D1, ZNF385B, B3GALNT1,
TRMT61B, ACYP2, ATP8A1, LPAR2, LETMD1, PSIP1, CNNM4, TNRC6C, ID1, MMP28, APOBEC3C, CTNND2, E4F1, ATP6AP1, LIN37, SLC16A13, MRPS26, CNGA4, FUT4, DLL3, DNAJC16, BMS1, ACBD4, APIP, AUTS2,
ATAD2B, TFE3, CLN3, LSM3, CISD1, KAT2A, ZC2HC1C, TOMM6, FOXA3, LY6D, ACSF2, NOC2L, ZNF609, DNASE2, FAM217B, YIPF2, KIAA1586, VAV1, WDR11, UBR5, NFIC, PRRC2A, NHERF1, ERCC3, KATNAL2,
LLGL2, RRM1, DDX3X, SLC16A6, KCNAB3, FERMT1, ZNF43, PBX3, UBE4B, GNB1L, ATAT1, SIPA1L1, NEDD8-MDP1, COX17, LGALS1, ELAPOR2, CPLANE1, RGP1, MCRS1, EEIG2, CDC42BPB, CFAP52, CREM, PEPD, VWA7,
REXO1, MTURN, SALL4, NOX5, ZNF622, OGG1, H2AC6, LARP7, GPR157, STAM, PDCD2, STAG1, CCDC116, TMEM117, WRN, TRMT10A, C18orf54, PIEZO1, OSTF1, HDGFL3, NR2F6, CCDC124, NHLRC2, REV3L, ENTPD4,
SIX2, RTF2, ARL4A, SDHAF1, BRPF3, MAP3K11, ZNF652, SPTAN1, BMERB1, ZNRF2, ZNF703, CIMAP3, PPID, FAR2, QRICH1, SMKR1, PEF1, FCRL6, JAKMIP1, HNRNPU, TNNI2, USP35, TOR1A, BICD2, LRRC57,
PLA2G3, GPS2, AP4E1, DIAPH3, DENND1B, RAB11FIP2, GALNS, POU3F2, VILL, CD59, PPCDC, SOCS3, CORO6, MRPL52, AP1S2, MFAP1, LTBP1, CDC27, CCDC170, NASP, PRPF3, IST1, LAMB1, SNX4, TMOD3,
DNAJA3, HVCN1, LRRC46, SSMEM1, FAM221A, TMEM121, EMC7, RNF182, CLIC1, HAS1, MAPK3, ELOB, TBC1D2B, BMI1, HEBP2, LRRC58, TTC4, BRMS1, PPA2, GBGT1, FAM3D, DERPC, PAK5, SLURP2, ATP9A,
HMGA2, JMJD8, SNX13, TIMM13, RSBN1L, CLPTM1, IVNS1ABP, ZNF578, CACNA1H, CAMTA2, EEF1B2, MRPL11, THBS1, CTSF, DNAAF9, WDR47, MEF2B, DPYSL3, SNTB2, TMEM41B, KAT6B, RASL11B, GRAMD4, KLHL32, ABAT,
MOB3A, MPDZ, TMEM8B, FBXL6, RXRB, NUDT3, MRPS18C, RPL3L, TEP1, SBF1, HFM1, PAXIP1, ZNF44, PCDH10, RNF216, ATF6B, PDLIM5, CLNS1A, MARK3, SCML1, ETFRF1, ITGA3, NIPSNAP1, ZNF3, EXOSC6,
WBP4, TSTD1, SLC31A2, PLCL1, EHD2, ANKRD10, PCK2, MAEA, ALG5, HJURP, SEC16A, ANKRD39, RC3H1, ADGRD1, ZFYVE19, MIOS, ANKDD1A, ZNF214, CCDC163, TADA3, STAT2, USP1, TCTA, PFN1, GPC6,
GPD2, PXT1, MRTO4, POC5, DISP2, APLP2, ART4, POLE2, CKAP5, RBM23, PYGB, GMPS, C6orf136, JMJD6, JADE1, TTF1, PDZD7, LENG8, CUL3, PON3, PKN2, RAD17, UBE2G2, POLB, YPEL1,
SMCO4, RALA, ZCCHC17, GUCD1, EPHA2, E2F3, ZNF607, SPINT2, WFDC3, ZZZ3, XPA, BMP2K, C2orf68, CCDC85B, CYP2U1, TCF12, C3orf85, NDC1, ITM2B, TMEM138, RFESD, CD274, ALKBH1, VPS26A, DCAF4L2,
SPACA9, NAP1L1, PSKH1, RAB4A, SSNA1, POLR3B, SHROOM1, DTD1, STX1B, ZNF280D, RPS6KA4, SOBP, CHRND, UPK2, MTERF2, TAAR9, RBM48, ACTN1, ZNHIT6, IFT52, DPYSL5, EFNB2, RPL10A, AEN, DIP2B,
INSYN1, CDC6, PABPC1, DOP1B, MAPK1, EHD1, GNAO1, GABARAP, EPHA6, HIF1A, NME9, LNX2, TGFB3, ABHD6, NID2, GPI, RBM7, AP3S1, TJP3, ZBTB2, C3, ESD, CIMIP2C, MC5R, N4BP2,
APC, PUM1, MARCHF6, NADSYN1, UPK3BL1, CAPN1, SCAF11, CSRNP3, RELA, PNMA1, TMED9, NDUFAF1, HLCS, SAE1, UTP18, WIPI2, ADARB2, BLOC1S4, CLYBL, SPTA1, ZNF385C, DHX40, NEMP2, CMSS1, C2CD4B,
SEC22C, PKP3, TENT5D, GFPT1, LCMT2, STK3, CDK9, AK1, GAR1, TRIR, PHOSPHO2, MVP, DDB1, CAAP1, ECH1, PTTG1, MARCHF2, SPATA20, PLXNA2, CPSF6, KCTD4, CFAP276, RAC3, CGB2, CENPN,
TNRC6B, SIAH2, KRT3, RGS7, ALG14, NCAPH, DAGLB, SIRT7, NUDT2, NKD1, SMARCD2, DYNC2H1, FBXO21, UQCC2, SYF2, SUN1, AMACR, SALL1, HSD17B8, DBT, GOLGB1, SLC45A1, S100A2, CDCA4, RPN1,
ARL8B, SNRPE, HBEGF, TMEM14A, SLC2A1, LDB1, GCKR, HEBP1, ZNF550, MSRB2, WDR35, KEAP1, TRUB2, ACSL3, MIP, MCUB, C2orf76, COPG2, NRL, OGT, SPIN1, RNF7, STEEP1, MYO18B, TMCO6,
RNF180, GALNT17, MPST, PLD6, POLA1, MAPK14, H2BC11, DHRS1, MAPRE3, PDZD2, ZNF786, GSDMA, POLR3E, TRPM7, VAPB, FAM228B, TBC1D32, UBXN2B, TGFBRAP1, APBA3, SLC5A11, IGLV6-57, SAMHD1, ZNF846, ESCO1,
AGPAT2, NONO, ZNF16, OGFOD1, HSPA12B, FBXL14, ATP2A2, COPS3, SUPV3L1, PMPCA, TMEM245, ABCC5, POMK, C17orf75, SKIC2, SMNDC1, CAMTA1, BCL9, DDX1, PNKD, LCE3A, CDKN2B, GSTP1, TFAP4, RARA,
NSDHL, DDRGK1, SPAG8, ZNF148, BCL3, SETDB1, ABCD3, CDHR2, CPQ, TDG, SLC67A2, SNAP25, ZNF443, GEMIN5, PUS1, EPS15, PLIN4, BIRC8, NCK2, GPR12, CLCF1, EDRF1, CXCL2, SETD1A, RAPGEF6,
MLLT6, FARP2, G2E3, ZBTB44, LRRIQ3, PGGT1B, ANKRD11, DIRAS2, GYG1, ALKBH7, TMEM198, FAM234B, ZFYVE9, KIAA0586, RAB7B, PEX26, TMOD2, HEATR5B, PDCL, HERC6, MIIP, BCAT2, ZNF813, TMEM154, TRIM35,
HPRT1, ANKRD17, RAB18, POLDIP2, SLC26A5, KLHDC10, GOLGA4, CTSL, CDH4, NEDD8, RAB38, FHIT, PPM1D, METTL8, CWF19L1, SNX25, ESR2, SLC30A5, PYCR2, SNED1, EYA3, SAMM50, FAM110C, ENO1, TSPAN3,
FBXO22, LRIG3, MICALL1, TTLL1, DUSP14, TRMT10B, C9orf50, NANS, TBXA2R, TTLL9, ARMH3, NDUFB6, PRP4K, LAP3, ALCAM, MVD, MYO5B, BRD9, COX18, PALB2, SERPINF2, NACC2, ACVR1B, PPFIA1, RFX6,
TMED3, DNAJC10, PKMYT1, PLIN3, HCST, C21orf58, NTPCR, TRIP13, FGF1, EHMT1, SOX12, MAK, RNF111, VMA22, EFNA2, HIKESHI, REEP3, PCNP, TOR2A, UBE2Z, LCE3E, ZNF566, ALOX5, DOHH, CXorf58,
CEP70, NVL, STC2, NDUFS5, CEP72, TMED4, TARS1, CCDC97, TP53INP2, FXR2, DSC3, RNF223, TMCC2, SIRT2, CDT1, ZNF628, SLC6A11, TENT5B, SMIM10, DOCK7, LRRC63, KLHL31, DPH3, LGR4, DOCK3,
ATP9B, FAM135A, HGSNAT, SAXO6, MBD3, MATCAP2, FGL2, SMIM30, NEIL2, DENND10, H2BC26, SHARPIN, FOXC1, PLEKHG2, LAMA1, EPHB2, ABI3, MMAB, SUPT6H, MAT2B, RHOV, MIA3, PGPEP1, PIK3CA, VWDE,
RPGRIP1L, EID2B, ERCC6L2, LASP1, GTF3A, CHD1L, WBP2NL, SRRM5, FLOT1, LYRM4, LSM7, ILF3, TMEM14B, DDX19A, PIP5K1C, PAN2, AANAT, PITX3, TEDC1, LYRM7, LRP8, THOC6, CFAP53, RPS15, SMU1,
ODR4, TMEM201, FBXO6, MARCHF7, NUCB1, AGPAT3, TMEM184B, MRPS28, EIF3G, CDK6, GNA12, EXT2, MARCKS, RPL13A, FLII, MIB2, TAPBPL, G6PD, MRPS34, NOC4L, TSLIG3C, MAN1B1, RERGL, STX16, CCDC9B,
RBM18, TRABD, ARMC2, RNF144B, ZBTB37, PRRG4, DMWD, RSL1D1, APAF1, CNN3, DEPP1, CLTC, NRP1, ARL8A, LIPT2, RAET1G, ECT2L, LYPLA2, CCNG2, C4orf36, PLPP6, KLRK1, DST, PCNA, SLC71A2,
WWOX, DRAXIN, FAM43A, SLC30A7, MGMT, LRRC8A, ZBTB20, FYTTD1, CPPED1, SLX4, FOXO6, HNRNPUL1, TRIM28, CNR1, DRAP1, PPARA, COL7A1, ZNF740, NECAB2, GEMIN6, TMEM35B, KDM5C, TSC22D4, MRPL33, BLTP3A,
RNF217, ZNF430, VMA21, NINJ1, ISCA2, TXNDC17, ATXN2L, NRN1L, DNAJC28, KLHL25, FANCD2, CYP2E1, LSM14A, TCAIM, PTPN7, MIEN1, SPDL1, NFYA, RABL6, AVPI1, CERS2, MIX23, USP24, ARHGEF37, IRX1,
MDP1, ARID3C, CERK, CEP192, KLF16, TMEM223, SERGEF, GREB1L, EEF1AKMT4-ECE2, ARPC5, ZNF282, IFT56, TIMCC, NFKBIA, THAP9, PDE6D, TEAD4, PLA2G12A, ATG12, ZNF324, YAE1, GAS2, MARCHF3, GPR75, ARPIN-AP3S2,
UTP14A, MYRF, NIBAN1, AKAP8L, SUGT1, C1QL4, ATL3, ATP8B3, BACE1, CDKN2AIP, SRSF11, HLA-DMA, SEPTIN8, MOGAT3, PANO1, RUNX1T1, VSIG10, ARHGDIB, XRN1, SETD2, HNRNPH3, TRIM33, TMEM128, ZNF878, MRE11

Transcription factor: NFE2L1 (NFE2 like bZIP transcription factor 1)
